# mitochondrial chromosome

Organism: Candida dubliniensis CD36
Source: Gene Ontology annotations
Aspect: cellular component
Evidence codes: IEA electronic annotation

A chromosome found in the mitochondrion of a eukaryotic cell.

Genes annotated directly (1):
- MGM101 (Mgm101p): located in, IEA

Identifier: GO:0000262
Parent terms: is a chromosome; part of mitochondrial nucleoid
